Gene list: DG(20:3(8Z,11Z,14Z)/20:1(11Z)/0:0)
Species: Homo sapiens
Database: Harmonizome dataset HMDB Metabolites of Enzymes
Link: http://www.hmdb.ca/metabolites/HMDB07485
Set type: metabolite
Association: protein-metabolite associations by manual literature curation
Measurement: association by literature curation

Genes (120):
- AGK (acylglycerol kinase)
- AKAP13 (A-kinase anchoring protein 13)
- ARAF (A-Raf proto-oncogene, serine/threonine kinase)
- ARHGAP29 (Rho GTPase activating protein 29)
- ARHGAP45 (Rho GTPase activating protein 45)
- ARHGEF2 (Rho/Rac guanine nucleotide exchange factor 2)
- ARHGEF28 (Rho guanine nucleotide exchange factor 28)
- AWAT1 (acyl-CoA wax alcohol acyltransferase 1)
- AWAT2 (acyl-CoA wax alcohol acyltransferase 2)
- BRAF (B-Raf proto-oncogene, serine/threonine kinase)
- CDC42BPA (CDC42 binding protein kinase alpha)
- CDC42BPB (CDC42 binding protein kinase beta)
- CDC42BPG (CDC42 binding protein kinase gamma)
- CDIPT (CDP-diacylglycerol--inositol 3-phosphatidyltransferase)
- CDS1 (CDP-diacylglycerol synthase 1)
- CDS2 (CDP-diacylglycerol synthase 2)
- CEL (carboxyl ester lipase)
- CHN1 (chimerin 1)
- CHN2 (chimerin 2)
- CHPT1 (choline phosphotransferase 1)
- CIT (citron rho-interacting serine/threonine kinase)
- DAGLA (diacylglycerol lipase alpha)
- DAGLB (diacylglycerol lipase beta)
- DEF8 (differentially expressed in FDCP 8 homolog)
- DGAT1 (diacylglycerol O-acyltransferase 1)
- DGAT2 (diacylglycerol O-acyltransferase 2)
- DGAT2L6 (diacylglycerol O-acyltransferase 2 like 6)
- DGKA (diacylglycerol kinase alpha)
- DGKB (diacylglycerol kinase beta)
- DGKD (diacylglycerol kinase delta)
- DGKE (diacylglycerol kinase epsilon)
- DGKG (diacylglycerol kinase gamma)
- DGKH (diacylglycerol kinase eta)
- DGKI (diacylglycerol kinase iota)
- DGKK (diacylglycerol kinase kappa)
- DGKQ (diacylglycerol kinase theta)
- DGKZ (diacylglycerol kinase zeta)
- GAL3ST1 (galactose-3-O-sulfotransferase 1)
- GMIP (GEM interacting protein)
- KSR1 (kinase suppressor of ras 1)
- KSR2 (kinase suppressor of ras 2)
- LIPC (lipase C, hepatic type)
- LIPE (lipase E, hormone sensitive type)
- LIPF (lipase F, gastric type)
- LIPG (lipase G, endothelial type)
- LPL (lipoprotein lipase)
- MOGAT1 (monoacylglycerol O-acyltransferase 1)
- MOGAT2 (monoacylglycerol O-acyltransferase 2)
- MOGAT3 (monoacylglycerol O-acyltransferase 3)
- MYO9A (myosin IXA)
- MYO9B (myosin IXB)
- PCYT1A (phosphate cytidylyltransferase 1A, choline)
- PDZD8 (PDZ domain containing 8)
- PGS1 (phosphatidylglycerophosphate synthase 1)
- PITPNM1 (phosphatidylinositol transfer protein membrane associated 1)
- PLCB1 (phospholipase C beta 1)
- PLCB2 (phospholipase C beta 2)
- PLCB3 (phospholipase C beta 3)
- PLCB4 (phospholipase C beta 4)
- PLCD1 (phospholipase C delta 1)
- PLCD3 (phospholipase C delta 3)
- PLCD4 (phospholipase C delta 4)
- PLCE1 (phospholipase C epsilon 1)
- PLCG1 (phospholipase C gamma 1)
- PLCG2 (phospholipase C gamma 2)
- PLCH1 (phospholipase C eta 1)
- PLCH2 (phospholipase C eta 2)
- PLCZ1 (phospholipase C zeta 1)
- PLEKHM1 (pleckstrin homology and RUN domain containing M1)
- PLEKHM1P1 (pleckstrin homology and RUN domain containing M1 pseudogene 1)
- PLEKHM3 (pleckstrin homology domain containing M3)
- PLPP1 (phospholipid phosphatase 1)
- PLPP2 (phospholipid phosphatase 2)
- PLPP3 (phospholipid phosphatase 3)
- PNLIP (pancreatic lipase)
- PNLIPRP1 (pancreatic lipase related protein 1)
- PNLIPRP2 (pancreatic lipase related protein 2 (gene/pseudogene))
- PNLIPRP3 (pancreatic lipase related protein 3)
- PNPLA2 (patatin like domain 2, triacylglycerol lipase)
- PNPLA3 (patatin like domain 3, 1-acylglycerol-3-phosphate O-acyltransferase)
- PNPLA4 (patatin like domain 4, phospholipase and triacylglycerol lipase)
- PRKCA (protein kinase C alpha)
- PRKCB (protein kinase C beta)
- PRKCD (protein kinase C delta)
- PRKCE (protein kinase C epsilon)
- PRKCG (protein kinase C gamma)
- PRKCH (protein kinase C eta)
- PRKCI (protein kinase C iota)
- PRKCQ (protein kinase C theta)
- PRKCZ (protein kinase C zeta)
- PRKD1 (protein kinase D1)
- PRKD2 (protein kinase D2)
- PRKD3 (protein kinase D3)
- RACGAP1 (Rac GTPase activating protein 1)
- RAF1 (Raf-1 proto-oncogene, serine/threonine kinase)
- RAPGEF2 (Rap guanine nucleotide exchange factor 2)
- RASGRP1 (RAS guanyl releasing protein 1)
- RASGRP2 (RAS guanyl releasing protein 2)
- RASGRP3 (RAS guanyl releasing protein 3)
- RASGRP4 (RAS guanyl releasing protein 4)
- RASSF1 (Ras association domain family member 1)
- RASSF5 (Ras association domain family member 5)
- ROCK1 (Rho associated coiled-coil containing protein kinase 1)
- ROCK2 (Rho associated coiled-coil containing protein kinase 2)
- SGMS1 (sphingomyelin synthase 1)
- SGMS2 (sphingomyelin synthase 2)
- SNTG1 (syntrophin gamma 1)
- STAC (SH3 and cysteine rich domain)
- STAC2 (SH3 and cysteine rich domain 2)
- STAC3 (SH3 and cysteine rich domain 3)
- TNS2 (tensin 2)
- TRPC3 (transient receptor potential cation channel subfamily C member 3)
- TRPC6 (transient receptor potential cation channel subfamily C member 6)
- TRPC7 (transient receptor potential cation channel subfamily C member 7)
- UNC13A (unc-13 homolog A)
- UNC13B (unc-13 homolog B)
- UNC13C (unc-13 homolog C)
- VAV1 (vav guanine nucleotide exchange factor 1)
- VAV2 (vav guanine nucleotide exchange factor 2)
- VAV3 (vav guanine nucleotide exchange factor 3)
